Melanoma UACC-62 BTO:0004152 P001891
Homo sapiens, Enrichr library ProteomicsDB 2020

Set type: proteins with high abundance in a cell line or tissue by mass spectrometry
Resource: https://www.proteomicsdb.org/

Genes (448):
HYOU1, LAMC1, SRPRB, ZNF770, GLS, SLC12A9, GOLIM4, SLC25A32, LYST, NDUFA5, TXNDC12, POFUT1, GPAT4, KDELR3, SUMF1, ARMC7, CHD6, G6PC3, LRRC59, GRHPR, RNH1, DDRGK1, RHOT2, SERPINH1, OSTC,
GRPEL1, NCSTN, NDUFB11, PLOD3, GNPTAB, TMEM126A, SLC25A1, SUMF2, MLKL, LIX1L, LDLRAP1, ELOVL1, IL13RA2, LAMB1, TMED4, MFF, DNAH10, MFSD1, AK3, SDHC, SLC25A13, ATP2B1, POP5, PON2, CHPF,
DMAC2L, CYP27A1, PPT1, GDAP1, HIBADH, PHF12, PHF21A, TRIM4, PTRH1, CHCHD5, COX5A, NDEL1, PIK3C2G, ETFB, FNDC3B, TSPAN13, TIMM23, SYNJ2BP, VKORC1, TRMT2B, COTL1, LMF2, SLC25A11, GTF2IRD1, EIF1B,
SENP6, SPRY4, SPRYD4, CYCS, METTL9, ASPM, SHMT2, GLRX2, SS18L2, LARP6, TIMMDC1, ITFG1, BCS1L, SND1, TMEM161A, SERPINA3, CSPP1, TBX3, MREG, NUDT16, RIN1, PLXNA2, SFXN3, ICAM1, TIMM22,
FKBP10, HINT2, C8orf82, SERPINE2, ACP6, RAB5C, RAB7A, LGALS3, CALU, P4HA1, EPC1, TMED10, EIF1, HSD17B10, ECM1, GNS, GCAT, APMAP, SCO1, SCCPDH, LRPAP1, EDEM3, GPNMB, PRAME, NRP2,
UGGT1, GNB1, ETFA, TTC21B, DAD1, MTX1, AK4, DOLPP1, PDE3B, SCARB2, ANXA2, FKBP7, PLOD1, CBX8, PPIB, ERP44, IGF2R, RTN4, ESYT1, ALG13, CHPT1, ISOC2, MPC2, TMEM134, SLC25A3,
TRAP1, HSP90B1, ITGAV, CASZ1, IPO4, SPARC, ITGB5, GAPDH, TMEM33, CCT6B, SLC41A3, TNRC6C, RGL2, NDUFAF3, ZBTB2, FUNDC1, EMP3, SMPD1, CFL2, SDCBP, GLRX5, COX11, CD81, FABP7, KDELR2,
SIGMAR1, METTL1, POLDIP2, GALE, ARMC9, CALR, RDH13, S100A1, PEX16, FHIP1A, CRIP2, LOXL3, EOGT, TMED9, AARS2, ROBO1, CCDC102A, P3H2, PGRMC1, MRPL44, CD320, LMTK2, EMC1, ARMC10, STX16,
SPATA20, FAHD2A, DARS2, KRTCAP2, FKBP14, SNX14, EEA1, TBC1D8B, PDIA6, CTSA, HIGD1A, PXMP2, MOGS, SLC27A1, C1QBP, ENO1, UBE2J2, SELENOI, ENG, GOLT1B, GAA, ISCA2, CDIPT, DHRSX, ACOT7,
DESI1, MPV17L2, ALG12, EXT2, ERO1A, MMAB, AMACR, SREBF2, HSD17B12, NAT14, FAM3A, CCDC134, NME2, CD63, CPD, RAB2A, FKBP11, COLGALT1, ARHGEF11, BPHL, MMGT1, ACO2, PTPN1, NOMO2, TIMM17A,
ITGB8, USP40, TPP1, LAMP1, THEM4, LONP1, PDIA3, PRDX4, CDK2AP1, POR, PEDS1, IER3IP1, AP3S2, MPC1, ADAT1, NRCAM, MPV17, TIMM50, SCARB1, RAB22A, PSENEN, PHLDA3, CHP1, OPA1, TMEM223,
SDF4, LRPPRC, SSR4, LDHA, MIMS2, PLP2, TIMM9, C9orf43, RCN2, MIMS1, RNF7, SSR1, CNPY2, SLC25A26, ANKS1A, LPCAT2, APEX1, TMX1, ASB9, TIMM17B, HSPE1, SLC25A5, QDPR, TXN2, TNC,
SLC61A1, UPP1, IFT27, DNAJC19, HIGD2A, SIL1, TMED3, PGM5, RDH11, UQCRH, LETMD1, THUMPD2, RHOC, FBXO11, DOLK, SARM1, MTUS1, HDHD3, SSBP1, CSPG4, MSRB2, PLXNA1, LAMP2, P4HB, ESRRA,
CNP, MDH2, PTRH2, HEXB, ATP5PO, AHDC1, UQCC6, PTGFRN, CPAP, PPIC, RPP14, SELENON, LMAN2, S100B, DNAJC10, SLC23A2, TUSC3, FIS1, HTD2, SEC61A1, CNPY4, TMEM164, NCLN, COX20, MAGEA4,
GATC, TRIM28, P3H1, IARS2, TRERF1, MANSC1, ANXA5, CRTAP, POLI, PXMP4, FCER1G, MTPN, PTPRG, FDX1, MELK, MPDU1, VPS13D, CYC1, CYB5R1, PRKDC, CBFA2T2, GALNT5, CISD3, SNX3, PC,
SIK2, PYGM, BARD1, TXNDC17, STARD13, LATS1, SEC61G, FABP5, CGREF1, CLPP, CRCP, SLC5A3, NDUFA11, NFU1, EVI5, RPN1, PNPLA4, LAMA4, NAXE, FAAP100, EI24, LGALS1, RPN2, ACSL3, FAM162A,
GTF2H4, EIF5A, NENF, SARDH, ATP1B3, KCTD15, SLC26A2, SOD3, TMEM147, CBR1, ABCB6, GGCX, ATP5MG, ACAD11, SLC25A22, CMC2, IL1RAP, TPCN1, TNRC18, FXN, SLC25A6, DDHD1, TXNDC5, MCAM, GBA1,
BOLA3, ATP1A1, CYB5R3, RAB21, LETM1, MTCH2, GPD2, TACO1, ARHGAP39, AK2, CTHRC1, GANAB, KDM6A, PDIA4, NAGLU, RSAD1, ATP2A2, BCOR, KLHL11, REST, FKBP9, PAM16, CPQ
